# phosphatidylcholine phospholipase C activity

Organism: Arabidopsis thaliana
Source: Gene Ontology annotations
Aspect: molecular function
Evidence codes: IEA electronic annotation

Catalysis of the reaction: a 1,2-diacyl-sn-glycero-3-phosphocholine + H2O = a 1,2-diacyl-sn-glycerol + H+ + phosphocholine.

Genes annotated directly (2):
- NPC5 (non-specific phospholipase C5): enables, IEA
- NPC4 (non-specific phospholipase C4): enables, IEA

Identifier: GO:0034480
Synonyms: phosphatidylcholine phospholipase C-type activity; phospholipase C, acting on phosphatidylcholine
Parent terms: is a C-type glycerophospholipase activity
